axon terminus (GO:0043679)
Mus musculus, miEAA, GO Annotations indirect mature

microRNAs (140):
mmu-let-7b-5p, mmu-miR-1188-5p, mmu-miR-1192, mmu-miR-1195, mmu-miR-122-5p, mmu-miR-124-3p, mmu-miR-124-5p, mmu-miR-1264-3p, mmu-miR-129-1-3p, mmu-miR-129-2-3p, mmu-miR-129-5p, mmu-miR-1306-5p, mmu-miR-133a-3p, mmu-miR-136-5p, mmu-miR-139-5p, mmu-miR-140-5p, mmu-miR-143-3p, mmu-miR-149-5p, mmu-miR-150-5p, mmu-miR-155-5p, mmu-miR-15a-5p, mmu-miR-181a-5p, mmu-miR-188-5p, mmu-miR-1892, mmu-miR-1896,
mmu-miR-1897-5p, mmu-miR-190a-5p, mmu-miR-1942, mmu-miR-199a-5p, mmu-miR-19b-3p, mmu-miR-1a-3p, mmu-miR-202-5p, mmu-miR-204-5p, mmu-miR-206-3p, mmu-miR-2136, mmu-miR-218-5p, mmu-miR-21a-3p, mmu-miR-223-3p, mmu-miR-24-3p, mmu-miR-26a-5p, mmu-miR-27a-3p, mmu-miR-27b-3p, mmu-miR-297a-5p, mmu-miR-297b-3p, mmu-miR-297b-5p, mmu-miR-297c-5p, mmu-miR-299a-3p, mmu-miR-301b-3p, mmu-miR-3064-5p, mmu-miR-3065-5p,
mmu-miR-3071-5p, mmu-miR-3078-5p, mmu-miR-3085-3p, mmu-miR-3089-5p, mmu-miR-3097-5p, mmu-miR-30a-5p, mmu-miR-30b-5p, mmu-miR-30c-5p, mmu-miR-30d-5p, mmu-miR-30e-5p, mmu-miR-3100-5p, mmu-miR-3106-5p, mmu-miR-324-3p, mmu-miR-329-3p, mmu-miR-33-5p, mmu-miR-331-3p, mmu-miR-340-5p, mmu-miR-342-3p, mmu-miR-343, mmu-miR-344d-3p, mmu-miR-344e-3p, mmu-miR-344f-5p, mmu-miR-3470a, mmu-miR-3473c, mmu-miR-34b-5p,
mmu-miR-350-3p, mmu-miR-362-3p, mmu-miR-362-5p, mmu-miR-375-3p, mmu-miR-377-3p, mmu-miR-384-5p, mmu-miR-409-3p, mmu-miR-410-3p, mmu-miR-411-5p, mmu-miR-425-5p, mmu-miR-450b-3p, mmu-miR-466a-3p, mmu-miR-466d-3p, mmu-miR-466d-5p, mmu-miR-466e-3p, mmu-miR-466f-3p, mmu-miR-466i-3p, mmu-miR-466i-5p, mmu-miR-466k, mmu-miR-466l-3p, mmu-miR-466l-5p, mmu-miR-466m-3p, mmu-miR-466n-3p, mmu-miR-466o-3p, mmu-miR-466q,
mmu-miR-467f, mmu-miR-467g, mmu-miR-488-3p, mmu-miR-495-3p, mmu-miR-503-5p, mmu-miR-5104, mmu-miR-5124a, mmu-miR-5127, mmu-miR-541-5p, mmu-miR-653-5p, mmu-miR-654-3p, mmu-miR-664-3p, mmu-miR-669a-5p, mmu-miR-669b-5p, mmu-miR-669c-3p, mmu-miR-669f-3p, mmu-miR-669f-5p, mmu-miR-669l-5p, mmu-miR-669m-3p, mmu-miR-669p-5p, mmu-miR-672-5p, mmu-miR-673-5p, mmu-miR-686, mmu-miR-694, mmu-miR-712-5p,
mmu-miR-713, mmu-miR-742-3p, mmu-miR-758-3p, mmu-miR-764-5p, mmu-miR-770-3p, mmu-miR-7a-1-3p, mmu-miR-7a-2-3p, mmu-miR-7b-5p, mmu-miR-802-5p, mmu-miR-8103, mmu-miR-872-5p, mmu-miR-876-3p, mmu-miR-883a-3p, mmu-miR-883b-3p, mmu-miR-9-5p
